swollen
Homo sapiens, Harmonizome dataset GeneRIF Biological Term Annotations

Set type: biological term
Association: gene-biological term associations from literature-supported statements describing functions of genes
Measurement: association by literature curation

Genes (13):
BACE1, IBA57, ISCA1, ISCA2, KDR, MAPT, PANX1, PINK1, RTN3, S100A8, S100A9, TMEM70, VEGFA
